GO term: formaldehyde dehydrogenase (NAD+) activity
Species: Canis lupus familiaris
Database: Gene Ontology annotations
Description: Catalysis of the reaction: formaldehyde + H2O + NAD+ = formate + 2 H+ + NADH.
Identifier: GO:0018467
Synonyms: glutathione-independent formaldehyde dehydrogenase activity
Parent terms: is a aldehyde dehydrogenase (NAD+) activity
Aspect: molecular function
Evidence codes: IEA electronic annotation

Genes annotated directly (1):
- ALDH9A1 (aldehyde dehydrogenase 9 family member A1): enables, IEA
